Compound: PD233541
Species: Homo sapiens
Database: Probes & Drugs

Targets (4):
- TGR: biochemical pActivity 6.2
- FTL (ferritin light chain): biochemical pActivity 4.9
- TP53 (tumor protein p53): biochemical pActivity 5.15
- MAPT (microtubule associated protein tau): biochemical pActivity 4.4
